Coremiocnemis valida: curated Gene Ontology annotations
Source: UniProt-GOA
Evidence codes: EXP inferred from experiment

extracellular region (cellular component, GO:0005576)
- P82601 (U1-theraphotoxin-Cv1a): located in, EXP PMID:10838086
